Transcription factor: Shox2 (SHOX homeobox 2)
Species: Mus musculus
Database: TransmiR v3, ChIP-seq

Level 1: binding at a predicted promoter (2):
- mmu-mir-6236
- mmu-mir-101c
